Organism: Homo sapiens
Source: Harmonizome dataset HMDB Metabolites of Enzymes
Set type: metabolite
Association: protein-metabolite associations by manual literature curation
Measurement: association by literature curation

Genes (34):
PNLIPRP1, APOA1, LPL, MTTP, P4HB, APOA4, PLB1, CETP, MGLL, CPT2, LIPG, LIPA, SLC27A1, CPT1A, MOGAT1, APOB, DGAT1, PNLIP, LIPF, APOE, PNPLA3, PNLIPRP2, CD36, CPT1B, MOGAT2,
APOC3, LIPC, CEL, LIPE, DGAT2, APOA5, PNPLA4, MOGAT3, CES1

Gene set: TG(20:5(5Z,8Z,11Z,14Z,17Z)/22:2(13Z,16Z)/o-18:0)
Link: http://www.hmdb.ca/metabolites/HMDB55768
